Organism: Candida parapsilosis CDC317
Source: Gene Ontology annotations
Aspect: cellular component
Evidence codes: IEA electronic annotation

Genes annotated directly (1):
- CPAR2_202650 (uncharacterized protein): located in, IEA

Further genes annotated to more specific terms (1):
- ROM2 (Rho family guanine nucleotide exchange factor)

GO term: ascospore wall
The specialized cell wall of the ascospore (spore), which is the product of meiotic division. Examples of this component are found in Fungi.
Identifier: GO:0005619
Parent terms: is a fungal-type cell wall; is a spore wall
Child terms with annotated genes: inner layer of spore wall (1)
